microRNA set: Pdcl
Species: Mus musculus
Database: miEAA, miRTarBase mature

microRNAs (1):
- mmu-miR-297a-5p
